# hsa-miR-3177-3p

Organism: Homo sapiens
Source: Harmonizome dataset TargetScan Predicted Conserved microRNA Targets
Set type: microRNA
Association: target gene-microRNA associations predicted using conserved miRNA seed sequences
Measurement: association by computational motif search

Genes (13):
- ZNF282 (zinc finger protein 282)
- HNRNPH1 (heterogeneous nuclear ribonucleoprotein H1)
- LBX1 (ladybird homeobox 1)
- CCNP (cyclin P)
- SYN1 (synapsin I)
- PLXNA4 (plexin A4)
- AHCYL2 (adenosylhomocysteinase like 2)
- E2F3 (E2F transcription factor 3)
- RELT (RELT TNF receptor)
- ACAN (aggrecan)
- KMT5A (lysine methyltransferase 5A)
- TMEM184B (transmembrane protein 184B)
- GATAD2B (GATA zinc finger domain containing 2B)

Link: http://www.targetscan.org/cgi-bin/targetscan/vert_70/targetscan.cgi?mirg=hsa-miR-3177-3p
